GO term: regulation of apoptotic process
Species: Macaca mulatta
Database: Gene Ontology annotations
Description: Any process that modulates the occurrence or rate of cell death by apoptotic process.
Identifier: GO:0042981
Parent terms: is a regulation of programmed cell death
Regulates: regulates apoptotic process
Child terms with annotated genes: regulation of muscle cell apoptotic process (30); regulation of myeloid cell apoptotic process (9); regulation of glial cell apoptotic process (7); positive regulation of apoptotic process (315); negative regulation of apoptotic process (488); regulation of neuron apoptotic process (100); regulation of apoptosis involved in tissue homeostasis (1); regulation of apoptotic process in bone marrow cell (2); regulation of epithelial cell apoptotic process (17); regulation of apoptotic process involved in development (3); regulation of leukocyte apoptotic process (42); regulation of anoikis (16); regulation of fibroblast apoptotic process (8); regulation of endothelial cell apoptotic process (41); regulation of mesenchymal cell apoptotic process (1); regulation of apoptotic signaling pathway (228)
Aspect: biological process
Further genes annotated only to more specific terms: 691
Evidence codes: IBA biological aspect of ancestor; IEA electronic annotation; ISS sequence or structural similarity

Genes annotated directly (5):
- FBXO10 (F-box protein 10): involved in, IEA; IBA
- LOC696048 (protein BEX2): involved in, IBA; IEA
- NAIP (NLR family apoptosis inhibitory protein): involved in, IEA; IBA
- SLK (STE20 like kinase): involved in, IBA; IEA
- SOX9 (SRY-box transcription factor 9): involved in, ISS

Genes annotated directly: involved in, IEA (122):
- ACER2 (alkaline ceramidase 2)
- AGTR2 (angiotensin II receptor type 2)
- AKT1 (AKT serine/threonine kinase 1)
- AKT1S1 (AKT1 substrate 1)
- ALPK2 (alpha kinase 2)
- APAF1 (apoptotic peptidase activating factor 1)
- APEX1 (apurinic/apyrimidinic endodeoxyribonuclease 1)
- APOE (apolipoprotein E)
- ATF4 (activating transcription factor 4)
- ATF5 (activating transcription factor 5)
- ATG7 (autophagy related 7)
- BAG6 (BAG cochaperone 6)
- BAK1 (BCL2 antagonist/killer 1)
- BAX (BCL2 associated X, apoptosis regulator)
- BCL10 (BCL10 immune signaling adaptor)
- BCL2 (BCL2 apoptosis regulator)
- BCL2A1 (BCL2 related protein A1)
- BCL2L1 (BCL2 like 1)
- BCL2L10 (BCL2 like 10)
- BCL2L11 (BCL2 like 11)
- BCL2L12 (BCL2 like 12)
- BCL2L13 (BCL2 like 13)
- BCL2L14 (BCL2 like 14)
- BCL2L15 (BCL2 like 15)
- BCL2L2 (BCL2 like 2)
- BCL3 (BCL3 transcription coactivator)
- BCL6 (BCL6 transcription repressor)
- BID (BH3 interacting domain death agonist)
- BIK (BCL2 interacting killer)
- BIRC2 (baculoviral IAP repeat containing 2)
- BIRC3 (baculoviral IAP repeat containing 3)
- BIRC6 (baculoviral IAP repeat containing 6)
- BIRC7 (baculoviral IAP repeat containing 7)
- BOK (BCL2 family apoptosis regulator BOK)
- BRMS1 (BRMS1 transcriptional repressor and anoikis regulator)
- CAAP1 (caspase activity and apoptosis inhibitor 1)
- CARD10 (caspase recruitment domain family member 10)
- CARD11 (caspase recruitment domain family member 11)
- CARD14 (caspase recruitment domain family member 14)
- CARD16 (caspase recruitment domain family member 16)
- CARD18 (caspase recruitment domain family member 18)
- CARD6 (caspase recruitment domain family member 6)
- CARD9 (caspase recruitment domain family member 9)
- CASP10 (caspase 10)
- CASP12 (caspase 12)
- CASP2 (caspase 2)
- CASP4 (caspase 4)
- CASP5 (caspase 5)
- CASP8 (caspase 8)
- CASP9 (caspase 9)
- CD44 (CD44 molecule)
- CFLAR (CASP8 and FADD like apoptosis regulator)
- CRADD (CASP2 and RIPK1 domain containing adaptor with death domain)
- CXCL10 (C-X-C motif chemokine ligand 10)
- DAPK1 (death associated protein kinase 1)
- DAPK2 (death associated protein kinase 2)
- DAPK3 (death associated protein kinase 3)
- DDX42 (DEAD-box helicase 42)
- DEDD (death effector domain containing)
- DEDD2 (death effector domain containing 2)
- DFFA (DNA fragmentation factor subunit alpha)
- DLG5 (discs large MAGUK scaffold protein 5)
- FADD (Fas associated via death domain)
- FATE1 (fetal and adult testis expressed 1)
- GSK3B (glycogen synthase kinase 3 beta)
- HNRNPK (heterogeneous nuclear ribonucleoprotein K)
- HS1BP3 (HCLS1 binding protein 3)
- HSD17B4 (hydroxysteroid 17-beta dehydrogenase 4)
- HSP90AA1 (heat shock protein 90 alpha family class A member 1)
- IKZF3 (IKAROS family zinc finger 3)
- IRF3 (interferon regulatory factor 3)
- KHDRBS1 (KH RNA binding domain containing, signal transduction associated 1)
- LOC114675515
- LOC706568 (caspase-1)
- LOC713572
- LOC718594 (caspase recruitment domain-containing protein 8)
- LRP6 (LDL receptor related protein 6)
- MCL1 (MCL1 apoptosis regulator, BCL2 family member)
- NAE1 (NEDD8 activating enzyme E1 subunit 1)
- NF2 (NF2, moesin-ezrin-radixin like (MERLIN) tumor suppressor)
- NLRC4 (NLR family CARD domain containing 4)
- NLRP1 (NLR family pyrin domain containing 1)
- NOD1 (nucleotide binding oligomerization domain containing 1)
- NOD2 (nucleotide binding oligomerization domain containing 2)
- NOL3 (nucleolar protein 3)
- NOP53 (NOP53 ribosome biogenesis factor)
- NOTCH2 (notch receptor 2)
- PDCD5 (programmed cell death 5)
- PEA15 (proliferation and apoptosis adaptor protein 15)
- PHLPP1 (PH domain and leucine rich repeat protein phosphatase 1)
- PLSCR3 (phospholipid scramblase 3)
- PPP1R13B (protein phosphatase 1 regulatory subunit 13B)
- PPP1R13L (protein phosphatase 1 regulatory subunit 13 like)
- PRKCD (protein kinase C delta)
- PYCARD (PYD and CARD domain containing)
- RASSF6 (Ras association domain family member 6)
- RBM25 (RNA binding motif protein 25)
- RIPK2 (receptor interacting serine/threonine kinase 2)
- RPS3 (ribosomal protein S3)
- RSL1D1 (ribosomal L1 domain containing 1)
- RTKN (rhotekin)
- SFRP2 (secreted frizzled related protein 2)
- SIRT1 (sirtuin 1)
- SPHK1 (sphingosine kinase 1)
- SPHK2 (sphingosine kinase 2)
- TARDBP (TAR DNA binding protein)
- TGM2 (transglutaminase 2)
- TIPE1 (TNF alpha induced protein 8 like 1)
- TIPE2 (TNF alpha induced protein 8 like 2)
- TIPE3 (TNF alpha induced protein 8 like 3)
- TNFAIP8 (TNF alpha induced protein 8)
- TOMM70 (translocase of outer mitochondrial membrane 70)
- TOX3 (TOX high mobility group box family member 3)
- TP53BP2 (tumor protein p53 binding protein 2)
- TRAF1 (TNF receptor associated factor 1)
- TRAF2 (TNF receptor associated factor 2)
- TRAF3 (TNF receptor associated factor 3)
- TRAF4 (TNF receptor associated factor 4)
- TRAF5 (TNF receptor associated factor 5)
- TRAF6 (TNF receptor associated factor 6)
- TRIM24 (tripartite motif containing 24)
- ZBTB7A (zinc finger and BTB domain containing 7A)

Genes annotated directly: involved in, IBA (22):
A0A5F8AD86, AGT, ANP32A, ANP32B, ANP32E, CLU, DYNAP, HIP1, HIP1R, JAK2, JAK3, LOC106996741, LOC114669853, LOC114675428, MADD, MOAP1, PINK1, TP53, TP63, TP73, USP36, USP42
